Organism: Homo sapiens
Source: Harmonizome dataset DGIdb Drug Targets 2026
Set type: drug
Association: protein-drug associations by data aggregation and curation
Measurement: association by data aggregation

Genes (35):
- GRIK2 (glutamate ionotropic receptor kainate type subunit 2)
- TRPM3 (transient receptor potential cation channel subfamily M member 3)
- GRIA2 (glutamate ionotropic receptor AMPA type subunit 2)
- CHRNA4 (cholinergic receptor nicotinic alpha 4 subunit)
- GABRA1 (gamma-aminobutyric acid type A receptor subunit alpha1)
- GABRA4 (gamma-aminobutyric acid type A receptor subunit alpha4)
- GABRA6 (gamma-aminobutyric acid type A receptor subunit alpha6)
- CHRNA7 (cholinergic receptor nicotinic alpha 7 subunit)
- GABRA3 (gamma-aminobutyric acid type A receptor subunit alpha3)
- GABRA5 (gamma-aminobutyric acid type A receptor subunit alpha5)
- GABRA2 (gamma-aminobutyric acid type A receptor subunit alpha2)
- SCN7A (sodium voltage-gated channel alpha subunit 7)
- SCN11A (sodium voltage-gated channel alpha subunit 11)
- SCN3A (sodium voltage-gated channel alpha subunit 3)
- SCN4A (sodium voltage-gated channel alpha subunit 4)
- SCN2A (sodium voltage-gated channel alpha subunit 2)
- SCN8A (sodium voltage-gated channel alpha subunit 8)
- GABRQ (gamma-aminobutyric acid type A receptor subunit theta)
- SCN1A (sodium voltage-gated channel alpha subunit 1)
- GABRG1 (gamma-aminobutyric acid type A receptor subunit gamma1)
- GABRE (gamma-aminobutyric acid type A receptor subunit epsilon)
- GABRD (gamma-aminobutyric acid type A receptor subunit delta)
- GABRB3 (gamma-aminobutyric acid type A receptor subunit beta3)
- GABRB1 (gamma-aminobutyric acid type A receptor subunit beta1)
- GABRG2 (gamma-aminobutyric acid type A receptor subunit gamma2)
- GABRP (gamma-aminobutyric acid type A receptor subunit pi)
- GABRB2 (gamma-aminobutyric acid type A receptor subunit beta2)
- SCN10A (sodium voltage-gated channel alpha subunit 10)
- GABRG3 (gamma-aminobutyric acid type A receptor subunit gamma3)
- SCN9A (sodium voltage-gated channel alpha subunit 9)
- SCN5A (sodium voltage-gated channel alpha subunit 5)
- CYP2C9 (cytochrome P450 family 2 subfamily C member 9)
- CYP2D6 (cytochrome P450 family 2 subfamily D member 6 (gene/pseudogene))
- CYP3A4 (cytochrome P450 family 3 subfamily A member 4)
- AR (androgen receptor)

Gene list: PRIMIDONE
A pyrimidone that is dihydropyrimidine-4,6(1H,5H)-dione substituted by an ethyl and a phenyl group at position 5. It is used as an anticonvulsant for treatment of various types of seizures. (Chemical Entities of Biological Interest Ontology, CHEBI_8412)
Link: https://dgidb.org/results?searchType=drug&searchTerms=PRIMIDONE
